collagen trimer
Caenorhabditis elegans, Gene Ontology annotations

A protein complex consisting of three collagen chains assembled into a left-handed triple helix. These trimers typically assemble into higher order structures.

Identifier: GO:0005581
Parent terms: is a protein-containing complex
Child terms with annotated genes: network-forming collagen trimer (4)
Aspect: cellular component
Evidence codes: IDA direct assay; IEA electronic annotation; ISS sequence or structural similarity; NAS non-traceable author statement

Genes annotated directly (4):
- col-99 (Cuticle collagen 99;Putative cuticle collagen 99): part of, NAS PMID:15493014; IDA PMID:26667623
- dpy-2 (Cuticle collagen dpy-2): part of, ISS PMID:8241567
- emb-9 (Collagen alpha-1(IV) chain): part of, IEA
- let-2 (Collagen alpha-2(IV) chain): part of, IEA

Further genes annotated to more specific terms (2):
col-135 cle-1
